Organism: Xenopus tropicalis
Source: Alliance of Genome Resources disease annotations
Evidence codes: IEA electronic annotation

Associated genes (1):
- lmnb1 (lamin B1): implicated via orthology, IEA based on LMNB1 (Hsa)

Disease: autosomal dominant primary microcephaly 26
A primary microcephaly that is characterized by progressive microcephaly beginning at birth and associated with global developmental delay with variably impaired intellectual development and that has material basis in heterozygous mutation in the LMNB1 gene on chromosome 5q23.
Identifier: DOID:0051037
Synonyms: LMNB1-RELATED PRIMARY MICROCEPHALY; MCPH26; MICROCEPHALY 26, PRIMARY, AUTOSOMAL DOMINANT; primary autosomal dominant microcephaly 26
Parent terms: is a autosomal dominant primary microcephaly
